microRNA set: fibroblast growth factor receptor activity (GO:0005007)
Species: Homo sapiens
Database: miEAA, GO Annotations indirect mature

microRNAs (115):
hsa-miR-6818-5p hsa-miR-24-3p hsa-miR-8085 hsa-miR-558 hsa-miR-4530 hsa-miR-7157-5p hsa-miR-491-5p hsa-miR-4306 hsa-miR-124-3p hsa-miR-103a-3p hsa-miR-574-5p hsa-miR-497-5p hsa-miR-6741-3p hsa-miR-152-3p hsa-miR-6129 hsa-miR-4510 hsa-miR-4284 hsa-miR-8077 hsa-miR-6515-5p hsa-miR-185-5p hsa-miR-6870-5p hsa-miR-10a-5p hsa-miR-3160-3p hsa-miR-3151-5p hsa-miR-6510-5p
hsa-miR-6797-5p hsa-miR-561-5p hsa-miR-125b-5p hsa-miR-4772-3p hsa-miR-1304-3p hsa-miR-424-5p hsa-miR-21-5p hsa-miR-210-3p hsa-miR-296-5p hsa-miR-3130-3p hsa-miR-4764-5p hsa-miR-6133 hsa-miR-1226-3p hsa-miR-19b-1-5p hsa-miR-1-3p hsa-miR-6825-5p hsa-miR-4644 hsa-miR-26b-5p hsa-miR-3619-5p hsa-miR-6838-5p hsa-let-7b-5p hsa-miR-3659 hsa-miR-6890-3p hsa-miR-6880-5p hsa-miR-8485
hsa-miR-8064 hsa-miR-6765-5p hsa-miR-7111-5p hsa-miR-1827 hsa-miR-5698 hsa-miR-6778-3p hsa-miR-1249-5p hsa-miR-99a-5p hsa-miR-133b hsa-miR-6796-3p hsa-miR-6798-5p hsa-miR-140-5p hsa-miR-4447 hsa-miR-1909-3p hsa-miR-744-5p hsa-miR-4310 hsa-miR-7977 hsa-miR-6134 hsa-miR-4485-5p hsa-miR-4638-5p hsa-miR-198 hsa-miR-181b-5p hsa-miR-3665 hsa-miR-186-5p hsa-miR-149-5p
hsa-miR-195-5p hsa-miR-6799-5p hsa-miR-1307-3p hsa-miR-3689d hsa-miR-761 hsa-miR-6794-5p hsa-miR-7854-3p hsa-miR-335-5p hsa-miR-1281 hsa-miR-100-5p hsa-miR-5192 hsa-miR-15a-5p hsa-miR-16-5p hsa-miR-214-3p hsa-miR-6731-5p hsa-miR-6796-5p hsa-miR-6127 hsa-miR-503-5p hsa-miR-4793-3p hsa-miR-6722-3p hsa-miR-4472 hsa-miR-1304-5p hsa-miR-6742-5p hsa-miR-6851-5p hsa-miR-296-3p
hsa-miR-4716-3p hsa-miR-6867-5p hsa-miR-4658 hsa-miR-107 hsa-miR-7847-3p hsa-miR-6790-5p hsa-miR-149-3p hsa-miR-15b-5p hsa-miR-6130 hsa-miR-4487 hsa-miR-573 hsa-miR-425-5p hsa-miR-6760-5p hsa-miR-4723-5p hsa-miR-634
